# MU1742

Organism: Homo sapiens
Source: Probes & Drugs

Targets (6):
- MAPK14 (mitogen-activated protein kinase 14): biochemical pActivity 5.12; cellular pActivity 4.66
- CSNK1A1L (casein kinase 1 alpha 1 like): biochemical pActivity 6.28
- CSNK1A1 (casein kinase 1 alpha 1): biochemical pActivity 7.85; cellular pActivity 5.22
- YCK2: biochemical pActivity 6.19
- CSNK1E (casein kinase 1 epsilon): inhibitor; biochemical pActivity 7.56; cellular pActivity 6.66
- CSNK1D (casein kinase 1 delta): inhibitor; biochemical pActivity 8.21; cellular pActivity 7.33
